Transcription factor: RBPJL (recombination signal binding protein for immunoglobulin kappa J region like)
Species: Homo sapiens
Database: ChEA3, ARCHS4 co-expression library
Content: the 300 genes whose expression follows the factor's most closely across public RNA-seq samples

Co-expressed genes (300):
SYCN, CTRL, CELA3A, PRSS1, CELA3B, GP2, CTRC, CELA2B, KLK1, PNLIPRP2, PDIA2, CELA2A, CLPS, PNLIPRP1, AQP12B, PRSS3, CPA1, PRSS3P2, SERPINI2, AQP12A, CPA2, PLA2G1B, CTRB1, ERP27, CTRB2,
CEL, PNLIP, PRSS3P1, AMY2A, PRSS2, TMED11P, CPB1, REG3G, AMY2B, GNMT, CELP, GPHA2, IL22RA1, SPINK1, TMED6, SDHDP1, TMEM52, AKR7A3, REG1B, GATM, AMYP1, GUCA1C, REG1A, FAM3B, PTF1A,
PRSS3P4, AQP8, SLC39A5, RNF186, LGALS2, MT1G, PM20D1, CUZD1, RARRES2, TPST2, DPEP1, MT1E, CLPSL1, NR5A2, NR1D1, REG1CP, SLC43A1, ELOBP4, GSTA7P, EPB41L4B, C2CD4B, PRDX4, MT1JP, TCEA3, AMY1B,
GSTA2, GJC3, COMTD1, IFRD1, RHOXF1P3, RHOXF1P1, SEL1L, IMPA2, HPN, DHRS12, RBP1, EEIG1, RAB11FIP1, TEX11, BICDL2, CYB5A, FGL1, EGF, HOMER2, BHLHA15, GAMT, GCAT, ZNF98, AMY1C, KCNK3,
OAF, AADAC, ATP4A, REG3A, MT1P1, TRIM50, BNIP3, DEFB1, ARFGAP3, PHKA1P1, ARL14, OR10G7, MT1A, SDCBP2, SSR4, MT1X, RAMP1, SERPINB1, SLC38A5, NRG4, PPP2R2D, SPAG4, TC2N, UGDH, SPX,
FKBP11, MTUS1, CRACR2B, MT1L, EVA1A, PLIN5, F11, TM4SF1, PAIP2B, GSTA1, PABPC4, BNIP3P33, NUCB2, PRSS3P3, ZNF395, TMEM97, UAP1, TGIF1, YPEL5P2, SEC11C, ICA1, KCTD14, RNASE1, SEC61B, EEF1DP3,
NPHS1, CRELD2, PRSS22, PSMD6, HID1, AZGP1, SLC9A3P1, SMPDL3B, SERP1, SMIM22, ANXA10, CRAT, ACADL, ONECUT1, PLPP5, STXBP6, CLDN10, VIPR2, BACE1, OR6M2P, GIPC2, NR0B2, DAP, SERPINA3, PDK4,
LNX1, ALG5, MT1F, B3GALNT2, MT1M, BNIP3P35, LONRF3, PRSS8, SHC2, DERL3, OR8D4, RNF212, ZNF710, COBLL1, DNAAF11P1, DHFRP2, KRT8P48, POLR1D, SPSB1, KLK11, MBNL2, PCBD1, TMED3, FTLP14, CCDC110,
P2RX1, LRRC74A, HEYL, SERPINA4, TECPR1, UBE2Q2P4Y, UBE2Q2P5Y, AMHR2, HSD17B8, P4HB, NMTRS-TGA3-1, IGHD1-1, IGHD1-14, IGHD1-20, IGHD1-26, IGHD1-7, IGHD1OR15-1A, IGHD1OR15-1B, IGHD2-21, IGHD4-11, IGHD4-17, IGHD4-23, IGHD4-4, IGHD4OR15-4A, IGHD4OR15-4B,
IGHD5-12, IGHD5-18, IGHD5-24, IGHD5-5, IGHD5OR15-5A, IGHD5OR15-5B, IGHD6-13, IGHD6-19, IGHD6-25, IGHD6-6, IGHD7-27, IGHVIII-22-2, TRBD1, TRDD1, TRDD2, TRDD3, TRIM60P10Y, ELOCP4, LARP1B, LOC102724560, PWWP3B, IGHD3OR15-3A, IGHD3OR15-3B, KRTAP5-14P, TSPY21P,
ELOCP13, YWHAEP2, MTND3P3, ZNF706, ELAPOR1, ZC3H12A, SH3RF2, SUGT1P2, RCL1, TSPY16P, IGHD2OR15-2A, IGHD2OR15-2B, RPH3AL, TRBVB, GCKR, MTND3P20, RRBP1, AMY1A, ANKRD37, ELOCP9, KRTCAP3, CDY8P, COQ8A, KIRREL2, SLC30A2,
AADACP1, SIDT2, PKP4P1, FHIP1A, FKBP2, ITPRID2, ARSLP1, NOSTRIN, SLC20A2, GMDS, SLC25A45, GATA6, EIF4EBP1, GKN3P, CDC50B, SPSB4, TESC, AKR7L, ANPEP, PWWP2B, SRPRA, IGKV2D-36, TIFA, KLHL21, KCNQ1
